Organism: Homo sapiens
Source: miEAA, miRTarBase mature

microRNAs (3):
- hsa-miR-124-3p
- hsa-miR-26b-5p
- hsa-miR-335-5p

microRNA set: VNN2
